Organism: Danio rerio
Source: FishEnrichr library GO Biological Process 2018
Set type: genes annotated to a Gene Ontology biological process

Genes (32):
arl1, cltcl1, gosr2, heatr5a, heatr5b, pheta2, plekhj1, rab41, rab6ba, rab6bb, rab9a, rab9b, rgp1, si:ch211-193c2, si:ch73-111k22, snx1a, snx1b, stx10, stx6, trappc10, vps26a, vps26b, vps26bl, vps29, vps35,
vps51, vps52, vps53, vps54, vti1a, vti1b, washc1

Set: retrograde transport, endosome to Golgi (GO:0042147)
